Kinase: GRK3 (G protein-coupled receptor kinase 3)
Species: Homo sapiens
Database: KEA3, STRING library
Content: functional partners from STRING

Associated proteins (1071):
A1BG-AS1 ABI1 ABL1 ABL2 ACBD5 ACKR2 ACKR3 ACKR4 ACKR5 ACVR1C ADAMTS17 ADAMTS19 ADCK2 ADCY2 ADCY3 ADCY4 ADCY5 ADCY6 ADCY7 ADCY8 ADCY9 ADCYAP1 ADCYAP1R1 ADORA1 ADORA2A
ADORA2B ADORA3 ADRA1A ADRA1B ADRA1D ADRA2A ADRA2B ADRA2C ADRB1 ADRB2 ADRB3 AGT AGTR1 AGTR2 AIF1 AIF1L AKT1 AKT2 AKT3 ANKRD12 ANKRD13A ANKRD13C ANKRD52 ANO3 APLNR
ARAP2 ARFIP1 ARHGAP12 ARHGAP21 ARL3 ARR3 ARRB1 ARRB2 ASIP ASPN ATAD3C ATF2 ATP6V1B2 ATXN7L1 AVP AVPR1A AVPR1B AVPR2 BAALC BAHD1 BDKRB1 BDKRB2 BDNF BET1L BLM
BMX BRS3 BTK C2orf69 C3AR1 C5AR1 C5orf24 CABP1 CABP2 CABP4 CABP5 CABP7 CACNG2 CALB1 CALB2 CALCA CALM1 CALM2 CALM3 CALML3 CALML4 CALML5 CALML6 CALN1 CATSPER1
CATSPER2 CBY3 CCKAR CCKBR CCL19 CCL21 CCPG1 CCR1 CCR10 CCR2 CCR3 CCR4 CCR5 CCR6 CCR7 CCR8 CCR9 CCRL2 CD101 CD40LG CDC42 CDC42BPB CDH13 CDKL2 CELSR3
CETN1 CETN2 CETN3 CFDP1 CHGB CHP1 CHP2 CHRM1 CHRM3 CHRM4 CHRM5 CHRNA10 CHRNA4 CHRNA6 CHRNA7 CHUK CIB1 CIB2 CIB3 CIB4 CLTCL1 CLXN CMKLR1 CMKLR2 CNGA2
CNGA4 CNIH3 CNR1 CNR2 COMT COQ8A CPXM2 CREB1 CRELD2 CRH CRHR1 CRHR2 CRLF1 CSNK1A1 CSNK1A1L CSNK1D CSNK1E CSNK1G1 CSNK1G2 CSNK1G3 CSRP3 CX3CR1 CXCL12 CXCR1 CXCR2
CXCR3 CXCR4 CXCR5 CXCR6 DACT3 DAOA DARS1 DBR1 DGCR2 DGKD DGKH DHH DNM2 DRC8 DRD1 DRD2 DRD3 DRD4 DRD5 DTNBP1 EDN1 EDNRA EDNRB EEF1A1 EEF1A2
EFCAB11 EFCAB13 EFCAB3 EFCAB6 EFCAB7 EFCAB9 EFS EGF EPN1 F2R F2RL1 FADS1 FADS2 FBXL17 FBXO21 FFAR4 FGR FOLR1 FOLR2 FOLR3 FPR1 FPR2 FPR3 FSHR FSTL5
GABBR1 GABBR2 GABRB2 GALR1 GALR2 GALR3 GAPDH GCGR GFPT1 GFPT2 GGT5 GHSR GIT1 GIT2 GNA11 GNA12 GNA13 GNA14 GNA15 GNAI1 GNAI2 GNAI3 GNAL GNAO1 GNAQ
GNAT3 GNAZ GNB1 GNB2 GNB3 GNB4 GNB5 GNG10 GNG11 GNG12 GNG13 GNG2 GNG3 GNG4 GNG5 GNG7 GNG8 GNGT1 GNGT2 GNRHR GPR101 GPR119 GPR12 GPR135 GPR139
GPR142 GPR146 GPR148 GPR15 GPR150 GPR151 GPR155 GPR161 GPR173 GPR176 GPR18 GPR180 GPR19 GPR21 GPR22 GPR25 GPR26 GPR27 GPR3 GPR31 GPR33 GPR34 GPR35 GPR37 GPR37L1
GPR39 GPR45 GPR50 GPR52 GPR6 GPR61 GPR62 GPR63 GPR65 GPR68 GPR78 GPR82 GPR83 GPR84 GPR85 GPR87 GPR88 GPRC5A GPS1 GRID1 GRIK3 GRIK4 GRK1 GRK2 GRK4
GRK5 GRK6 GRK7 GRM1 GRM3 GRM4 GRM5 GRM7 GRPR GUCA1A GUCA1B GUCA1C GUCY2D GUCY2F HASPIN HCAR1 HCAR2 HCAR3 HCK HCRTR1 HCRTR2 HDAC5 HDX HPCA HPCAL1
HPCAL4 HRAS HRH2 HRH3 HRH4 HSD17B7 HSP90AA1 HSPG2 HTR1A HTR1B HTR1D HTR1E HTR1F HTR2A HTR2B HTR2C HTR3B HTR4 HTR5A HTR6 HTR7 IGSF21 IHH IKBKB IKBKE
IL4I1 INPP5K IQGAP1 ITCH ITPKB ITPKC JUN KCNIP1 KCNIP2 KCNIP3 KCNIP4 KCNJ3 KCNJ5 KDM1A KDM1B KHDC1 KIAA1328 KISS1R KLHL23 KLHL28 LPAR1 LPAR2 LPAR3 LRIG3 LRRK1
LRRK2 LRRTM2 LSMEM2 LSP1 LTB4R LTB4R2 MAOA MAOB MAPK3 MAPK8IP2 MARCHF11 MAS1 MAT2B MC1R MC2R MC3R MC4R MC5R MCHR1 MCHR2 MDM2 MERTK METTL4 MGAT4C MICU2
MLNR MRGPRD MRGPRX1 MRGPRX2 MRGPRX3 MROH8 MTNR1A MTNR1B MYL1 MYL10 MYL11 MYL12A MYL12B MYL2 MYL3 MYL4 MYL5 MYL6 MYL6B MYL7 MYL9 MYO18A MYO18B NCALD NCK1
NCK2 NCS1 NEDD4 NEDD4L NEXMIF NFIL3 NFKBIA NLN NMBR NMUR1 NMUR2 NPBWR1 NPBWR2 NPFFR1 NPFFR2 NPS NPSR1 NPY1R NPY2R NPY4R NPY5R NR4A2 NTRK2 NTRK3 NTSR1
NTSR2 OCM OCM2 ODR4 OPN1LW OPN1SW OPN3 OPN4 OPN5 OPRD1 OPRK1 OPRL1 OPRM1 OR10A2 OR10A3 OR10A4 OR10A5 OR10A6 OR10A7 OR10AD1 OR10AG1 OR10C1 OR10G2 OR10G3 OR10G4
OR10G7 OR10G8 OR10G9 OR10H1 OR10H2 OR10H3 OR10H4 OR10H5 OR10J1 OR10J3 OR10J5 OR10K1 OR10K2 OR10P1 OR10Q1 OR10R2 OR10S1 OR10T2 OR10V1 OR10W1 OR10X1 OR10Z1 OR11A1 OR11G2 OR11H1
OR11H12 OR11H4 OR11H6 OR11L1 OR12D2 OR12D3 OR13A1 OR13C2 OR13C3 OR13C4 OR13C5 OR13C8 OR13C9 OR13D1 OR13F1 OR13G1 OR13H1 OR13J1 OR14A16 OR14C36 OR14I1 OR14J1 OR1A1 OR1A2 OR1B1
OR1C1 OR1D2 OR1D5 OR1E1 OR1E2 OR1F1 OR1G1 OR1I1 OR1J1 OR1J2 OR1J4 OR1K1 OR1L1 OR1L3 OR1L4 OR1L6 OR1L8 OR1M1 OR1N1 OR1N2 OR1Q1 OR1S1 OR1S2 OR2A1 OR2A12
OR2A14 OR2A2 OR2A25 OR2A4 OR2A5 OR2AE1 OR2AG1 OR2AG2 OR2AK2 OR2AP1 OR2AT4 OR2B11 OR2B2 OR2B3 OR2B6 OR2C1 OR2C3 OR2D2 OR2D3 OR2F1 OR2F2 OR2G2 OR2G3 OR2G6 OR2H1
OR2H2 OR2J2 OR2J3 OR2K2 OR2L13 OR2L2 OR2L3 OR2L5 OR2L8 OR2M2 OR2M3 OR2M4 OR2M5 OR2M7 OR2S2 OR2T1 OR2T10 OR2T11 OR2T12 OR2T2 OR2T27 OR2T29 OR2T3 OR2T33 OR2T34
OR2T4 OR2T5 OR2T6 OR2T8 OR2V1 OR2V2 OR2W1 OR2W3 OR2Y1 OR2Z1 OR3A1 OR3A2 OR3A3 OR4A15 OR4A16 OR4A47 OR4A5 OR4B1 OR4C11 OR4C12 OR4C13 OR4C15 OR4C16 OR4C3 OR4C46
OR4C6 OR4D1 OR4D10 OR4D11 OR4D2 OR4D5 OR4D6 OR4D9 OR4E2 OR4F15 OR4F17 OR4F21 OR4F29 OR4F4 OR4F5 OR4F6 OR4K1 OR4K13 OR4K14 OR4K15 OR4K17 OR4K2 OR4K5 OR4L1 OR4M1
OR4N2 OR4N5 OR4P4 OR4Q3 OR4S1 OR4S2 OR4X1 OR4X2 OR51A2 OR51A4 OR51A7 OR51B2 OR51B4 OR51B5 OR51B6 OR51D1 OR51E1 OR51E2 OR51F1 OR51F2 OR51G1 OR51G2 OR51I1 OR51I2 OR51L1
OR51M1 OR51Q1 OR51S1 OR51T1 OR51V1 OR52A1 OR52A5 OR52B2 OR52B4 OR52B6 OR52D1 OR52E2 OR52E4 OR52E6 OR52E8 OR52H1 OR52I1 OR52I2 OR52J3 OR52K1 OR52K2 OR52L1 OR52M1 OR52N1 OR52N2
OR52N4 OR52N5 OR52R1 OR52W1 OR56A1 OR56A3 OR56A4 OR56A5 OR56B1 OR56B4 OR5A1 OR5A2 OR5AC2 OR5AK2 OR5AN1 OR5AP2 OR5AR1 OR5AS1 OR5AU1 OR5B12 OR5B17 OR5B2 OR5B21 OR5B3 OR5C1
OR5D13 OR5D14 OR5D16 OR5D18 OR5F1 OR5H1 OR5H14 OR5H15 OR5H2 OR5H6 OR5I1 OR5J2 OR5K1 OR5K2 OR5K3 OR5K4 OR5L1 OR5L2 OR5M1 OR5M10 OR5M11 OR5M3 OR5M8 OR5M9 OR5P2
OR5P3 OR5T1 OR5T2 OR5T3 OR5V1 OR5W2 OR6A2 OR6B1 OR6B2 OR6B3 OR6C1 OR6C2 OR6C3 OR6C4 OR6C6 OR6C65 OR6C68 OR6C70 OR6C74 OR6C75 OR6C76 OR6F1 OR6K2 OR6K3 OR6K6
OR6M1 OR6N1 OR6N2 OR6P1 OR6Q1 OR6S1 OR6T1 OR6V1 OR6X1 OR6Y1 OR7A10 OR7A17 OR7A5 OR7C1 OR7C2 OR7D2 OR7D4 OR7E24 OR7G1 OR7G2 OR7G3 OR8A1 OR8B12 OR8B2 OR8B3
OR8B4 OR8B8 OR8D1 OR8D2 OR8D4 OR8G1 OR8G5 OR8H1 OR8H2 OR8H3 OR8I2 OR8J1 OR8J3 OR8K1 OR8K3 OR8K5 OR8S1 OR8U1 OR8U3 OR9A2 OR9A4 OR9G1 OR9G4 OR9I1 OR9K2
OR9Q1 OR9Q2 OSCP1 OXER1 OXTR PAAF1 PARVB PARVG PBK PCSK4 PDC PDE10A PDE11A PDE1C PDE2A PDE4A PDE4B PDE4C PDE4D PDE4DIP PDE6A PDE8A PDE8B PDXP PDYN
PER2 PGAM1 PGAM2 PGAM4 PI4KA PIK3CG PLA2G2F PLCB1 PLCB2 PLD1 PLD2 PLEK PLEKHM1 PMCH PNOC PPEF1 PPEF2 PPFIA1 PPP1R1B PPP1R9A PPP1R9B PPP3CC PPP3R1 PPP3R2 PREX1
PRKAR1A PRKAR1B PRKX PRLHR PRODH PROKR1 PROKR2 PTGDR PTGER1 PTGER2 PTGER3 PTGER4 PTGFR PTGIR PUS10 PVALB PWWP2A PXN PXYLP1 RAB4A RAET1E RAF1 RAMP3 RAPGEF3 RBM26
RCVRN REEP1 REEP2 REEP3 REEP4 RGR RGS10 RGS11 RGS12 RGS14 RGS16 RGS17 RGS18 RGS19 RGS2 RGS20 RGS3 RGS4 RGS5 RGS6 RGS7 RGS7BP RGS8 RGS9 RHBDL3
RHCE RHD RHO RHOA RHOD RIC3 RIC8A RIC8B RIPK4 RNASEL RNF41 ROCK1 RRH RTP1 RTP2 RUFY1 RXFP1 RXFP3 RXFP4 RXRA RXRB RXRG SAG SAMTOR SBF1
SCGN SCNN1A SCNN1B SCNN1G SCT SCTR SEC61A2 SEZ6L SF3A1 SH3BP1 SHH SLC18A1 SLC18A2 SLC1A2 SLC22A31 SLC25A29 SLC35E4 SLC6A1 SLC6A2 SLC6A3 SLC6A4 SLC9A9 SMO SNAP25 SNX13
SP4 SPATA21 SPHK2 SRC SST SSTR1 SSTR2 SSTR3 SSTR4 SSTR5 STRN3 STX1A SUCLG2 SULT1E1 SYNGR1 SYNPR SYT1 SYT3 TAAR1 TAAR2 TAAR5 TAAR6 TAAR8 TAAR9 TACR1
TACR2 TACR3 TBC1D29P TBK1 TBXA2R TEC TESC TESK2 THOC5 TLE2 TLE3 TLE5 TLE6 TMEM191B TMEM65 TMEM87B TMTC1 TNNC1 TNNC2 TPH1 TPST2 TRAPPC14 TRH TRHR TRIM52
TTC39C TUBA4A TXK UBE2M UNC79 USP32 UTS2R VEZF1 VPS16 VSIR VSNL1 VSTM4 WDR1 WDR37 XCR1 ZDHHC8 ZNF417 ZNF551 ZNF740 ZNF99 ZSWIM6
